Organism: Caenorhabditis elegans
Source: WormBase phenotype annotations

Genes whose perturbation gives this phenotype (9):
- lgg-1 (Protein lgg-1): (allele) WBPaper00040387
- cyk-3 (Ubiquitin carboxyl-terminal hydrolase cyk-3): (RNAi) WBPaper00004933
- rab-7 (Ras-related protein Rab-7a): (allele) WBPaper00040312
- tat-5 (Phospholipid-transporting ATPase;putative phospholipid-transporting ATPase tat-5): (RNAi) WBPaper00040428
- spe-9 (Sperm transmembrane protein 9): (allele) WBPaper00040312
- W03C9.5 (PTK2): (allele) WBPaper00040312
- atg-18 (Autophagy-related protein 18): (allele) WBPaper00040312
- stip-1 (Septin and tuftelin-interacting protein 1 homolog;Tuftelin interacting protein N-terminal domain-containing protein): (RNAi) WBPaper00029100
- unc-51 (Serine/threonine-protein kinase unc-51): (allele) WBPaper00040312

Further genes annotated to more specific terms (4):
- cdk-1 (Cyclin-dependent kinase 1)
- gfat-2 (glutamine--fructose-6-phosphate transaminase (isomerizing))
- memi-3 (MEiosis-to-MItosis transition associated)
- rga-3 (Rho-GAP domain-containing protein)

Phenotype: embryonic morphology defective early emb
Animals exhibit defects in the form, structure or composition of any of its parts during the early embryonic stage.
Identifier: WBPhenotype:0001135
Parent terms: is a early embryonic lethal; is a embryonic morphology variant
Child terms with annotated genes: embryos small early emb (1); one cell shape defective early emb (3)
